Organism: Staphylococcus aureus USA300
Source: iModulonDB, dataset staph_precise
Method: independent component analysis of an RNA expression compendium

Member genes:
- LAC_H_01013: LAC_H_01013
- USA300HOU_RS00215: hypothetical protein
- USA300HOU_RS00260: hypothetical protein
- USA300HOU_RS00270: spermidine N1-acetyltransferase [Amino acid transport and metabolism]
- USA300HOU_RS00315: Crp/Fnr family transcriptional regulator [Transcription]
- USA300HOU_RS00330: ArgR family transcriptional regulator [Transcription]
- USA300HOU_RS00335: universal stress protein [Signal transduction mechanisms]
- USA300HOU_RS00485: DUF4865 domain-containing protein
- USA300HOU_RS00655: hypothetical protein
- USA300HOU_RS01125: membrane protein [Function unknown]
- USA300HOU_RS01280: PTS galactitol transporter subunit IIB [Carbohydrate transport and metabolism]
- USA300HOU_RS01425: hypothetical protein
- USA300HOU_RS01470: DUF5079 domain-containing protein
- USA300HOU_RS01540: hypothetical protein [Function unknown]
- USA300HOU_RS01545: DUF5079 domain-containing protein
- USA300HOU_RS01555: hypothetical protein
- USA300HOU_RS01580: DUF5079 domain-containing protein
- USA300HOU_RS02090: hypothetical protein
- dgK (USA300HOU_RS02925): deoxyguanosine kinase [Nucleotide transport and metabolism]
- USA300HOU_RS03125: hypothetical protein [Function unknown]
- USA300HOU_RS03130: hypothetical protein [Function unknown]
- USA300HOU_RS03140: hypothetical protein [Function unknown]
- USA300HOU_RS03150: hypothetical protein [Function unknown]
- USA300HOU_RS03160: hypothetical protein [Function unknown]
- USA300HOU_RS03165: hypothetical protein [Function unknown]
- USA300HOU_RS03175: hypothetical protein [Function unknown]
- USA300HOU_RS03265: hypothetical protein
- sarA (USA300HOU_RS03275): transcriptional regulator [Transcription]
- USA300HOU_RS03295: hypothetical protein
- mnhe2 (USA300HOU_RS03400): Na+/H+ antiporter subunit E [Inorganic ion transport and metabolism]
- sarX (USA300HOU_RS03610): MarR family transcriptional regulator [Transcription]
- USA300HOU_RS03725: hypothetical protein
- USA300HOU_RS03745: hypothetical protein [Function unknown]
- USA300HOU_RS03830: hypothetical protein
- csbA (USA300HOU_RS04100): hypothetical protein [Function unknown]
- USA300HOU_RS04240: hypothetical protein
- USA300HOU_RS04320: hypothetical protein
- USA300HOU_RS04330: hypothetical protein
- USA300HOU_RS04400: thiol reductase thioredoxin [Post-translational modification, protein turnover, and chaperones]
- USA300HOU_RS04545: hypothetical protein
- USA300HOU_RS04855: membrane protein
- ypbD (USA300HOU_RS05110): hypothetical protein [Function unknown]
- USA300HOU_RS05115: putative holin-like toxin
- USA300HOU_RS05130: hypothetical protein [Function unknown]
- USA300HOU_RS05145: hypothetical protein
- USA300HOU_RS05165: hypothetical protein
- USA300HOU_RS05170: hypothetical protein [Function unknown]
- ykrP (USA300HOU_RS05225): acyltransferase [Carbohydrate transport and metabolism]
- USA300HOU_RS05530: hypothetical protein
- USA300HOU_RS05580: hypothetical protein
- cvpA (USA300HOU_RS05710): colicin V production protein CvpA [Function unknown]
- USA300HOU_RS05790: hypothetical protein
- yggT (USA300HOU_RS05980): cell division protein [Function unknown]
- ylxM (USA300HOU_RS06215): DNA-binding protein [Transcription]
- USA300HOU_RS06505: hypothetical protein [Function unknown]
- USA300HOU_RS06605: hypothetical protein
- USA300HOU_RS06630: hypothetical protein
- USA300HOU_RS06640: hypothetical protein
- USA300HOU_RS06670: hypothetical protein [Signal transduction mechanisms]
- USA300HOU_RS06680: hypothetical protein [Signal transduction mechanisms]
- USA300HOU_RS06695: hypothetical protein
- yvfR (USA300HOU_RS06705): ABC transporter ATP-binding protein [Defense mechanisms]
- USA300HOU_RS06915: hypothetical protein
- USA300HOU_RS07425: hypothetical protein
- USA300HOU_RS08180: membrane protein
- comgF (USA300HOU_RS08220): competence protein ComGF [ Intracellular trafficking, secretion, and vesicular transport]
- dgkA (USA300HOU_RS08370): diacylglycerol kinase [Cell wall/membrane/envelope biogenesis]
- USA300HOU_RS08530: hypothetical protein
- USA300HOU_RS08670: hypothetical protein
- USA300HOU_RS08960: hypothetical protein
- ytzB (USA300HOU_RS09275): peptidase [Function unknown]
- sigS (USA300HOU_RS09435): RNA polymerase sigma factor SigS [Transcription]
- sigS (USA300HOU_RS09440): competence protein ComK [Transcription]
- USA300HOU_RS09445: hypothetical protein
- USA300HOU_RS09460: hypothetical protein
- USA300HOU_RS09565: hypothetical protein
- USA300HOU_RS09600: hypothetical protein [Function unknown]
- USA300HOU_RS09605: NTPase
- coabC (USA300HOU_RS09690): enterotoxin [Coenzyme transport and metabolism]
- USA300HOU_RS09730: hypothetical protein
- USA300HOU_RS09830: hypothetical protein [Function unknown]
- USA300HOU_RS09895: hypothetical protein
- USA300HOU_RS10150: membrane protein
- USA300HOU_RS10235: hypothetical protein
- USA300HOU_RS10255: hypothetical protein
- USA300HOU_RS10370: staphostatin A
- USA300HOU_RS10480: membrane protein
- USA300HOU_RS10490: membrane protein
- USA300HOU_RS10505: hypothetical protein
- USA300HOU_RS10715: hypothetical protein
- USA300HOU_RS10755: hypothetical protein
- USA300HOU_RS10815: hypothetical protein
- USA300HOU_RS10840: ATP-dependent helicase [Replication, recombination and repair]
- USA300HOU_RS10845: hypothetical protein
- USA300HOU_RS10855: toxin MazF [Function unknown]
- ydiL (USA300HOU_RS10935): CPBP family intramembrane metalloprotease [Function unknown]
- ilvN (USA300HOU_RS11070): acetolactate synthase [Amino acid transport and metabolism]
- USA300HOU_RS11200: hypothetical protein [Function unknown]
- USA300HOU_RS11345: membrane protein [Function unknown]
- USA300HOU_RS11590: lytic regulatory protein
- USA300HOU_RS11605: hypothetical protein [Function unknown]
- USA300HOU_RS11740: multidrug resistance efflux pump SepA
- USA300HOU_RS12185: hypothetical protein
- USA300HOU_RS12245: hypothetical protein
- ureB (USA300HOU_RS12385): urease subunit beta [Amino acid transport and metabolism]
- USA300HOU_RS12415: transcriptional regulator [Transcription]
- USA300HOU_RS12445: hypothetical protein
- USA300HOU_RS12490: hypothetical protein
- USA300HOU_RS12570: hypothetical protein
- USA300HOU_RS12765: hypothetical protein [Replication, recombination and repair]
- USA300HOU_RS12890: DUF4889 domain-containing protein
- USA300HOU_RS12995: hypothetical protein
- USA300HOU_RS13170: hypothetical protein [Function unknown]
- USA300HOU_RS13395: hypothetical protein
- USA300HOU_RS13410: carboxymuconolactone decarboxylase family protein [Function unknown]
- USA300HOU_RS13510: hypothetical protein
- zitR (USA300HOU_RS13625): MarR family transcriptional regulator [Transcription]
- smpC (USA300HOU_RS13635): ABC transporter permease [Function unknown]
- USA300HOU_RS13695: peptide ABC transporter ATP-binding protein [Inorganic ion transport and metabolism]
- USA300HOU_RS13835: hypothetical protein
- USA300HOU_RS13935: N-acetyltransferase [Function unknown]
- USA300HOU_RS14020: type II secretion protein [Function unknown]
- USA300HOU_RS14135: hypothetical protein
- icaR (USA300HOU_RS14475): biofilm operon icaADBC HTH-type negative transcriptional regulator IcaR [Transcription]
- icaC (USA300HOU_RS14495): poly-beta-1,6-N-acetyl-D-glucosamine export protein [Carbohydrate transport and metabolism]
- USA300HOU_RS14670: hypothetical protein
- rpmH (USA300HOU_RS14725): 50S ribosomal protein L34 [Translation, ribosomal structure and biogenesis]
- cadX (USA300HOU_RS14750): transcriptional regulator [Transcription]
- copY (USA300HOU_RS14775): penicillinase repressor BlaI [Transcription]
- USA300HOU_RS15055: hypothetical protein
- USA300HOU_RS15070: hypothetical protein
- USA300HOU_RS15100: hypothetical protein [Function unknown]
- USA300HOU_RS15160: DUF3125 domain-containing protein
- USA300HOU_RS15315: hypothetical protein
- USA300HOU_RS15380: hypothetical protein
- USA300HOU_RS15395: hypothetical protein
- USA300HOU_RS15430: hypothetical protein

iModulon: component 16 iModulon
Function: Stress Response
Category: Stress Response
